Organism: Homo sapiens
Source: MSigDB 2026.2.Hs, GO biological process

Members (6):
MAML1, MAML2, MAML3, NOTCH1, NOTCH4, RBPJ

Set: GOBP_POSITIVE_REGULATION_OF_TRANSCRIPTION_OF_NOTCH_RECEPTOR_TARGET
positive regulation of transcription of Notch receptor target
Exact source: GO:0007221
